Cell type: Activated macrophage, Brain
Species: Homo sapiens
Database: CellMarker 2.0
Papers: Multiplexed imaging of immune cells in staged multiple sclerosis lesions by mass cytometry. eLife 2019 (PMID 31368890)
Tissue: Brain
Condition: normal

Marker genes (3):
- HLA: experiment (PMID 31368890)
- CD68 (CD68 molecule): experiment (PMID 31368890)
- PTPRC (protein tyrosine phosphatase receptor type C): reported as CD45; experiment (PMID 31368890)
